# Signaling by Type 1 Insulin-like Growth Factor 1 Receptor (IGF1R)

Organism: Rattus norvegicus
Source: Reactome, Enrichment Map gene sets
Note: members projected from human orthologs

Genes (49):
Akt2 Kl Igf1r Shc1 Fgf9 Fgf5 Pik3r2 Fgf8 Fgf18 Igf2 Pik3r4 Sos1 Fgfr2 Klb Pik3ca Fgf3 Fgf7 Flt3 Gab2 Fgfr3 Ptpn11 Irs2 Fgfr4 Fgf16 Pik3cb
Igf1 Pdpk1 Fgf22 Irs1 Fgf6 Fgfr1 Gab1 Fgf1 Fgf19 Fgf17 Fgf10 Fgf23 Grb2 Pde3b Fgf20 Pik3r1 Fgf2 Trib3 Tlr9 Them4 Fgf4 Cilp Frs2 Pik3c3

Identifier: 10184011
